# establishment of synaptic vesicle localization

Organism: Homo sapiens
Source: Harmonizome dataset GO Biological Process Annotations 2015
Set type: biological process

The directed movement of a synaptic vesicle or vesicles to a specific location. (Gene Ontology, GO_0097480)

Genes (85):
AP3B1 SNAP25 DOC2B RAB3D TH RAB27A SYT1 DENND1A BLOC1S5 BLOC1S2 RAB3B FGFR2 SYT12 LIN7A VAMP2 SYT4 SYT14 SCRIB RIMS1 P2RX7 AMPH SYT9 TOR1A SYNJ1 RAB8A
SYT3 BLOC1S4 AP3M1 RAB3A SYT8 SNAPIN PCLO SYT11 C2CD4A RAB5A AP3D1 DDC DTNBP1 OTOF TRIM9 BLOC1S3 SYTL2 SYT13 TC2N SYT6 STON2 CPLX2 RPH3AL SYTL5 CACFD1
SYT5 CANX SNCA C2CD4B CDK5 RAB8B SYT7 SYT16 DOC2A SYTL4 SYT2 DNM2 RPH3A CPLX1 PLD2 AP3S2 BLOC1S1 OPHN1 BLOC1S6 SH3GL2 AP3M2 CPLX3 SYT10 PIP5K1C PACSIN1
SYT17 SYTL3 DNAJC5 CTNNB1 DPYSL2 ITSN1 AP3S1 SYTL1 RAB3C AP3B2

Link: http://amigo.geneontology.org/amigo/term/GO:0097480
